Term: embryonic fibroblast
Species: Rattus norvegicus
Database: TISSUES (Jensen lab), knowledge channel; confidence from 1 to 5
Identifier: BTO:0004725
Parent terms: is a fibroblast; part of embryo
Aspect: BrendaTissueOBO

Genes annotated directly (1):
- Cdon (cell adhesion associated, oncogene regulated): confidence 4, UniProtKB-RC
